Organism: Homo sapiens
Source: GenCC gene-disease validity submissions

Genes (1):
- DHTKD1 (dehydrogenase E1 and transketolase domain containing 1): definitive (autosomal recessive, ClinGen) PMID:23141293 PMID:24076469; strong (autosomal recessive, Labcorp Genetics (formerly Invitae)) PMID:23141293 PMID:25860818; strong (autosomal recessive, G2P) PMID:23141293; strong (autosomal recessive, PanelApp Australia) PMID:23141293 PMID:25860818; 1 more

Disease: 2-aminoadipic 2-oxoadipic aciduria
Identifier: MONDO:0008774
